# preribosome

Organism: Homo sapiens
Source: Harmonizome dataset COMPARTMENTS Text-mining Protein Localization Evidence Scores
Set type: cellular component
Association: protein-cellular component associations from automated text-mining of biomedical literature
Measurement: association by text-mining

Any complex of pre-rRNAs, ribosomal proteins, and associated proteins formed during ribosome biogenesis. (Gene Ontology, GO_0030684)

Genes (185):
RIOK2, NUCLEOLIN, NOB1, LTV1, UTP20, RSL24D1, UTP18, UTP6, BMS1, RRP12, RCL1, LAS1L, WDR12, KRR1, PES1, UTP23, NIP7, TSR1, NOC4L, FBLL1, FTSJ3, PIN4, TXNL4B, PDCD11, UTP4,
NPM1, WDR43, NMD3, RPS19, RPL5, PWP1, UTP15, NSA2, CEBPZ, RPL26L1, UBTF, BOP1, DDX52, EBNA1BP2, GTPBP4, TEX10, KRI1, PNO1, NHP2, DHX15, WDR18, RPF2, RPS14, NAA20, RPL11,
SLX9, TRMT112, SENP3, RPL26, RASL11A, ZNF106, DCAF13, PWP2, NOL10, RRP36, RASL11B, UTP14A, NOP56, RPS29, RPL7A, NOP58, POLI, RNASEH2A, RRP9, RRP1, RPS3, SNRNP200, MRM2, EMG1, RPS17,
ISG20L2, BYSL, RPS15, RIOK3, TENT4B, RRP8, NAT10, RPS24, DNLZ, DDX47, TBL3, GRWD1, MDN1, XPO1, TSR2, WDR46, DDX19B, LMO4, EIF6, GNL2, PAK1IP1, LYAR, TP53, RPS18P12, RNMT,
RPS18, RPP25, NXT1, RPL35, TRMT10C, LSG1, PELP1, NOL9, RPL3, NOLC1, DDX5, ZPR1, RIOX2, SBDS, NXF1, RPL37, DKC1, GNL3L, GNL1, RPS27, RPL13A, XRN2, RPL15, TCOF1, ASCC3,
DDX24, NOP2, RPL14, RNASE1, RUVBL1, GEMIN4, MYBBP1A, FTSJ1, RPS20, RPL6, KCNG1, RPS26, RPL35A, NUTF2, MRPL13, UBA2, CCDC62, LARS1, RPS9, PPAN, RAB34, RNASEH1, RPL7P32, CDKN2A, EEF2K,
NAA50, RNASET2, RPS10, SRPK1, NUP88, CLCN5, DDX20, RPLP0, DNAH8, RPS5, CSN1S1, WIPF2, CFI, EFNA1, RUVBL2, DGCR8, GOLPH3, MKI67, DROSHA, RPL7, IPO7, MDM2, MGAM, CSNK2B, HNRNPA1,
RARS1, DNASE1, HNRNPA2B1, TOP1, PRC1, XRCC6, RPS6, HNRNPC, G6PD, EIF4EBP1
